Gene set: idd
Species: Homo sapiens
Database: Harmonizome dataset GeneRIF Biological Term Annotations
Set type: biological term
Association: gene-biological term associations from literature-supported statements describing functions of genes
Measurement: association by literature curation

Genes (14):
- KRT8 (keratin 8)
- BMP2 (bone morphogenetic protein 2)
- FGD1 (FYVE, RhoGEF and PH domain containing 1)
- MITF (melanocyte inducing transcription factor)
- POLG (DNA polymerase gamma, catalytic subunit)
- MIR152 (microRNA 152)
- SLC35D1 (solute carrier family 35 member D1)
- VCAM1 (vascular cell adhesion molecule 1)
- TIMP3 (TIMP metallopeptidase inhibitor 3)
- EHMT1 (euchromatic histone lysine methyltransferase 1)
- AQP4 (aquaporin 4)
- ITSN1 (intersectin 1)
- CLSPN (claspin)
- AKR1B1 (aldo-keto reductase family 1 member B)
